Gene set: IVL
Species: Homo sapiens
Database: Harmonizome dataset Pathway Commons Protein-Protein Interactions
Description: involucrin. Involucrin, a component of the keratinocyte crosslinked envelope, is found in the cytoplasm and crosslinked to membrane proteins by transglutaminase. This gene is mapped to 1q21, among calpactin I light chain, trichohyalin, profillaggrin, loricrin, and calcyclin. [provided by RefSeq, Jul 2008] (NCBI Entrez Gene Database, 3713)
Link: http://www.ncbi.nlm.nih.gov/gene/3713
Set type: interacting protein
Association: protein-protein associations from low-throughput or high-throughput protein-protein interaction data
Measurement: association by data aggregation

Genes (10):
- DSP (desmoplakin)
- WWOX (WW domain containing oxidoreductase)
- CSTA (cystatin A)
- SPRR3 (small proline rich protein 3)
- POT1 (protection of telomeres 1)
- KRT1 (keratin 1)
- UCHL5 (ubiquitin C-terminal hydrolase L5)
- LORICRIN (loricrin cornified envelope precursor protein)
- EVPL (envoplakin)
- ACD (ACD shelterin complex subunit and telomerase recruitment factor)
